# PRR15L

Organism: Homo sapiens
Source: miEAA, miRTarBase mature

microRNAs (7):
hsa-miR-4775, hsa-miR-335-5p, hsa-miR-4446-5p, hsa-miR-4477a, hsa-miR-6826-3p, hsa-miR-3679-3p, hsa-miR-590-3p
